layer formation in cerebral cortex (GO:0021819)
Homo sapiens, miEAA, GO Annotations indirect mature

microRNAs (104):
hsa-let-7b-5p, hsa-miR-100-5p, hsa-miR-101-3p, hsa-miR-105-5p, hsa-miR-106b-5p, hsa-miR-10a-5p, hsa-miR-10b-5p, hsa-miR-1229-5p, hsa-miR-1236-5p, hsa-miR-1250-3p, hsa-miR-1293, hsa-miR-136-5p, hsa-miR-1537-5p, hsa-miR-15a-5p, hsa-miR-15b-5p, hsa-miR-16-5p, hsa-miR-17-5p, hsa-miR-18a-3p, hsa-miR-18a-5p, hsa-miR-192-5p, hsa-miR-195-5p, hsa-miR-197-5p, hsa-miR-19b-3p, hsa-miR-20a-5p, hsa-miR-20b-5p,
hsa-miR-2114-5p, hsa-miR-215-5p, hsa-miR-3132, hsa-miR-3144-5p, hsa-miR-3156-3p, hsa-miR-3160-3p, hsa-miR-3191-3p, hsa-miR-3194-3p, hsa-miR-32-5p, hsa-miR-326, hsa-miR-330-5p, hsa-miR-338-3p, hsa-miR-339-5p, hsa-miR-363-5p, hsa-miR-3671, hsa-miR-375-3p, hsa-miR-3907, hsa-miR-4257, hsa-miR-4300, hsa-miR-4301, hsa-miR-4483, hsa-miR-4537, hsa-miR-4651, hsa-miR-4652-5p, hsa-miR-4667-5p,
hsa-miR-4700-5p, hsa-miR-4718, hsa-miR-4742-3p, hsa-miR-4765, hsa-miR-483-3p, hsa-miR-484, hsa-miR-4999-5p, hsa-miR-519d-3p, hsa-miR-532-3p, hsa-miR-544a, hsa-miR-548a-3p, hsa-miR-548ar-3p, hsa-miR-548az-3p, hsa-miR-548e-3p, hsa-miR-548f-3p, hsa-miR-5582-3p, hsa-miR-5588-3p, hsa-miR-5591-5p, hsa-miR-5691, hsa-miR-607, hsa-miR-608, hsa-miR-6090, hsa-miR-615-3p, hsa-miR-616-3p, hsa-miR-630,
hsa-miR-637, hsa-miR-6726-5p, hsa-miR-6732-3p, hsa-miR-6732-5p, hsa-miR-6745, hsa-miR-6748-5p, hsa-miR-6752-5p, hsa-miR-6756-5p, hsa-miR-6766-5p, hsa-miR-6769a-5p, hsa-miR-6769b-5p, hsa-miR-6771-3p, hsa-miR-6805-3p, hsa-miR-6810-5p, hsa-miR-6827-5p, hsa-miR-6842-5p, hsa-miR-6847-5p, hsa-miR-7110-5p, hsa-miR-7155-5p, hsa-miR-7853-5p, hsa-miR-8065, hsa-miR-8077, hsa-miR-8089, hsa-miR-885-5p, hsa-miR-920,
hsa-miR-92a-3p, hsa-miR-92b-3p, hsa-miR-93-5p, hsa-miR-98-5p
